# Leukemia_Carlucci09_57genes

Organism: Homo sapiens
Source: GeneSigDB
Tissue: Leukemia
Study organism: Human
Platform: Custom cDNA Array
Source paper: PMID 19278812, Table11

Table 1 Genes spotted on the chip. The Cy3/Cy5 ratio is reported as mean +/- SD of five patients spotted in duplicate: ratio values <0.5 represent down-regulated and ratio values >2 up-regulated expression Genes spotted on the chip. The Cy3/Cy5 ratio is reported as mean plus/minus SD of five patients spotted in duplicate: ratio values <0.5 represent down-regulated and ratio values >2 up-regulated expression.

Genes (53):
IL18 SKAP1 IL12A ATIC IL4 GMPS PRPS2 BCL2L1 ADK IMPDH2 IL7R IL2RG NT5C2 IL6 CASP9 APRT CASP8 AK4 AMPD1 BAX DPP4 ARPP19 BCL10 NDUFS4 DAP
NOS3 CASP3 IMPDH1 CD38 GRK6 ADORA2B AMPD2 MAPK14 PNP SKAP2 AMPD3 NT5M NT5E PAICS CASP6 ADORA2A ADORA3 GART ADSL MAPK1 NMNAT1 ADORA1 PRPS1 AK1 DFFA
HPRT1 NT5C1A DFFB
